Organism: Mus musculus
Source: miEAA, miRTarBase mature

microRNAs (8):
mmu-miR-181a-5p mmu-miR-181b-5p mmu-miR-181c-5p mmu-miR-181d-5p mmu-miR-23a-3p mmu-miR-23b-3p mmu-miR-5101 mmu-miR-543-3p

microRNA set: Magea5
